Organism: Mus musculus
Source: Gene Ontology annotations
Aspect: biological process
Evidence codes: IBA biological aspect of ancestor; IEA electronic annotation; ISO sequence orthology

Genes annotated directly (2):
- Slc35b2 (solute carrier family 35, member B2): involved in, IBA; IEA; ISO
- Slc35b3 (solute carrier family 35, member B3): involved in, IBA

GO term: 3'-phosphoadenosine 5'-phosphosulfate transport
The directed movement of 3'-phosphoadenosine 5'-phosphosulfate, a naturally occurring mixed anhydride synthesized from adenosine 5'-phosphosulfate, into, out of or within a cell, or between cells, by means of some agent such as a transporter or pore.
Identifier: GO:0046963
Synonyms: 3'-phosphoadenosine 5'-phosphosulphate transport; adenosine 3'-phosphate 5'-phosphosulfate transport; PAPS transport
Parent terms: is a purine ribonucleotide transport; is a adenine nucleotide transport; is a sulfur compound transport
Child terms with annotated genes: 3'-phospho-5'-adenylyl sulfate transmembrane transport (2)
